Gene set: integral component of synaptic vesicle membrane
Species: Homo sapiens
Database: Harmonizome dataset GO Cellular Component Annotations 2015
Description: The component of the synaptic vesicle membrane consisting of gene products and protein complexes that have some part that penetrates at least one leaflet of the membrane bilayer. This component includes gene products that are buried in the bilayer with no exposure outside the bilayer. (Gene Ontology, GO_0030285)
Link: http://amigo.geneontology.org/amigo/term/GO:0030285
Set type: cellular component

Genes (8):
- SYNPR (synaptoporin)
- ATP6V1G2 (ATPase H+ transporting V1 subunit G2)
- SYP (synaptophysin)
- CACFD1 (calcium channel flower domain containing 1)
- SYPL1 (synaptophysin like 1)
- SYPL2 (synaptophysin like 2)
- TMEM163 (transmembrane protein 163)
- GABRA2 (gamma-aminobutyric acid type A receptor subunit alpha2)
